Organism: Xenopus tropicalis
Source: Alliance of Genome Resources disease annotations
Evidence codes: IEA electronic annotation

Associated genes (1):
- gdf5 (growth differentiation factor 5): implicated via orthology, IEA based on GDF5 (Hsa)

Disease: proximal symphalangism 2
A proximal symphalangism that is characterized by absence of the cuboid bone and lack of shortness of the first and fifth metacarpal bones, and the presence of distal interphalangeal joint fusions and flat feet and that has material basis in heterozygous mutation in the GDF5 gene on chromosome 20q11.
Identifier: DOID:0080788
Synonyms: proximal symphalangism, 1B; SYM1B
Parent terms: is a proximal symphalangism
